Organism: Homo sapiens
Source: Enrichr library Rummagene signatures
Set type: gene sets mined from supplementary tables of open-access papers
Resource: https://rummagene.com/

Labelled down (112):
ACAT2 ACOT12 ACTG1 ADGRL1 AGBL2 AHSG ANKRD34B APOB ARHGAP18 ARL5A B4GALNT4 BICD1 BPNT2 CAMTA1 CAVIN4 CCDC8 CD2BP2 CENPI CHML CLDN11 CNOT6L COLGALT1 CTC1 DDX46 DLGAP3
DNAH17 DNASE1 DONSON DPYS FAM117A FAM124B FKBP3 FREM2 GARIN3 GNG10 GOLIM4 GPD2 GPRC6A GRINA HAND1 HMGB2 ICAM2 IFFO2 IVNS1ABP KIDINS220 LAMP1 LHX5 LMO1 LRP4 LYSMD2
MAPRE3 METTL21C MOSPD3 MRC2 MTMR14 MUS81 NELFB NHSL1 NLRP6 NNT NR5A1 NUMA1 ORC5 PALM2AKAP2 PAX7 PDE3A PEAK1 PHB1 PIGQ PLD2 PLXDC1 POLR2B PPP1R26 PRR36 PSMB3
PSMD5 RAG1 RAG2 REST RSPH6A SASH3 SCART1 SDCBP2 SEC11C SERHL SERHL2 SFXN4 SHISA7 SP4 SSBP2 TBC1D10C TBC1D20 TBX5 TEKT5 TIMM44 TJAP1 TM4SF1 TMEM59L TNFRSF9 TOR1AIP2
TRIM3 TRPA1 TSLIG1 TSPAN3 TTYH3 TUBB4B TUBGCP2 WDR6 ZC3H8 ZHX2 ZIC5 ZKSCAN8

Gene set: PMC8335898-12864 2021 7904 MOESM12 ESM.xlsx-down Fts3 Vs Fs3-Unnamed 7
Study: PMC8335898
